GO term: mitochondrial protein processing
Species: Macaca mulatta
Database: Gene Ontology annotations
Description: The peptide cleavage of mitochondrial proteins, including cleavage contributing to their import.
Identifier: GO:0034982
Parent terms: is a protein processing
Aspect: biological process
Evidence codes: IBA biological aspect of ancestor; IEA electronic annotation

Genes annotated directly (3):
- AFG3L2 (AFG3 like matrix AAA peptidase subunit 2): involved in, IBA; IEA
- ATP23 (ATP23 metallopeptidase and ATP synthase assembly factor homolog): involved in, IBA
- SPG7 (SPG7 matrix AAA peptidase subunit, paraplegin): involved in, IBA; IEA

Genes annotated directly: involved in, IEA (6):
OMA1, PARL, PMPCA, PMPCB, STOML2, YME1L1
